GO term: early phagosome membrane
Species: Bos taurus
Database: Gene Ontology annotations
Description: The lipid bilayer surrounding an early phagosome.
Identifier: GO:0036186
Synonyms: early phagocytic vesicle membrane
Parent terms: is a phagocytic vesicle membrane; part of early phagosome
Aspect: cellular component
Evidence codes: IEA electronic annotation

Genes annotated directly (2):
- APPL2 (adaptor protein, phosphotyrosine interacting with PH domain and leucine zipper 2): located in, IEA
- RAB31 (RAB31, member RAS oncogene family): located in, IEA
